Organism: Homo sapiens
Source: miEAA, miRBase Seed family mature

microRNAs (1):
- hsa-miR-3667-3p

microRNA set: CCUUCCU
